Organism: Homo sapiens
Source: miEAA, miRTarBase mature

microRNAs (1):
- hsa-miR-335-5p

microRNA set: SLC17A2
